# immunodeficiency 82

Organism: Danio rerio
Source: Alliance of Genome Resources disease annotations
Evidence codes: IEA electronic annotation

A primary immunodeficiency disease that is characterized by recurrent infections with various organisms, as well as noninfectious inflammation manifest as lymphocytic organ infiltration with gastritis, colitis, and lung, liver, CNS, or skin disease and and that has material basis in heterozygous mutation in the SYK gene on chromosome 9q22.

Associated genes (1):
- syk (spleen tyrosine kinase): implicated via orthology, IEA based on SYK (Hsa)

Identifier: DOID:0061053
Synonyms: IMD82; immunodeficiency 82 with systemic inflammation
Parent terms: is a autosomal dominant disease; is a primary immunodeficiency disease; is a Inflammation
